Organism: Saccharomyces cerevisiae S288C
Source: Gene Ontology annotations
Aspect: molecular function
Evidence codes: EXP inferred from experiment; IEA electronic annotation; RCA reviewed computational analysis

Genes annotated directly (4):
- PDC1: enables, EXP PMID:12499363; IEA; RCA (part of L-tryptophan catabolic process; occurs in cytosol; has input hydron; has input 3-(indol-3-yl)pyruvate; has output carbon dioxide)
- PDC6: enables, EXP PMID:12499363; IEA; RCA (part of L-tryptophan catabolic process; occurs in cytosol; has input hydron; has input 3-(indol-3-yl)pyruvate; has output carbon dioxide)
- ARO10: enables, EXP PMID:12499363; EXP PMID:21501384; IEA; RCA (part of L-tryptophan catabolic process; occurs in cytosol; has input hydron; has input 3-(indol-3-yl)pyruvate; has output carbon dioxide)
- PDC5: enables, EXP PMID:12499363; IEA; RCA (part of L-tryptophan catabolic process; occurs in cytosol; has input hydron; has input 3-(indol-3-yl)pyruvate; has output carbon dioxide)

GO term: indolepyruvate decarboxylase activity
Catalysis of the reaction: indolepyruvate = CO2 + indole acetaldehyde.
Identifier: GO:0047434
Parent terms: is a carboxy-lyase activity
